Familial (FPAH)
Homo sapiens, Enrichr library DisGeNET

Set type: genes associated with a disease
Resource: https://www.disgenet.org

Genes (115):
KCNA2, CDKL5, ESR1, PRKN, LOXL2, GATA2, CEBPA, PNO1, KLHL3, P2RX7, CETP, MET, APOB, TP53, PDE10A, NPHS2, CHDH, SDHAF3, SMAD3, LZTR1, ATP13A2, TSC2, SOD1, ADCY5, CTNND2,
PCSK9, DHH, HNRNPA2B1, ARMC5, TMEM230, PAX9, P2RX4, LOC110806263, RUNX1, MIA-RAB4B, HABP2, EEF1A2, RBMS3, BRCA1, TET2, ACTA2, SLC20A2, DISC1, CBLL2, CDH1, BRCA2, MKRN3, CFHR1, PTH1R, TBX20,
NBR1, MYOC, COQ2, PLEK, CDKN2A, APP, IGFALS, ADAMTS1, PSEN2, TTR, THSD1, C9orf72, B3GALNT2, TNFRSF13B, GALNT12, SRRM2, RASD1, NF2, NPR3, INSR, KCNJ13, CIB2, EGFR, HNF1A, SCN5A,
CRY1, ANGPTL3, PSEN1, SMARCB1, RAB39B, BMP15, RAD51C, SNCA, LAMB4, DEPDC5, AIP, KRIT1, HCN4, PITX2, ASAH1, CRLF1, DLK1, FTO, PDGFRA, PTBP1, HTRA1, ATP4A, CFHR5, GJB2, CASR,
REN, LRRK2, NOTCH3, MSH2, COL6A5, SCN11A, MUC16, GBA1, DICER1, KIT, VPS35, CYP2A7, MUL1, NHS, GRN
